Organism: Homo sapiens
Source: ChEA3 tissue library, skin
Content: genes co-expressed with the factor in samples of this tissue

Co-expressed genes (300):
AGBL3, VWA8P1, RP11-552E4.3, MSS51, CRYZP1, MYNN, RP5-1158E12.2, RPL9P3, RNF2, EIF5A2, ZNF714, GPR63, AC019181.3, ZNF253, WNK3, NANOG, JAKMIP2, GABRB3, IGSF1, LIN28B, ZNF90, ZNF738, E2F5, ACVR2B, PTBP2,
ATCAY, STRBP, VASH2, DNA2, WDR59, HELLS, PSIP1, G2E3, CNTNAP2, ZNF850, SINHCAF, CD200, KLHL23, UCHL3, TERF1, MRPL50, RP11-29O6.2, S100A5, CHEK2, USP44, SALL4, SET, TUNAR, RPL39P38, APELA,
ADD2, MSH2, DRAXIN, PROKR1, ARID3B, RIMKLA, TEX15, NLN, CALN1, ZNF678, CECR2, CEP57, RIMS4, RPL7P41, FAM124A, RAB3C, JARID2, GALNT17, ZNF813, MATR3, ZNF107, JADE1, PIPOX, TMEM62, KMT5B,
TMEM170A, LIN28A, ZNF724, NAA15, NSL1, PCDH11X, UTP15, ZNF93, LBR, PRDM14, ZIC5, RP1-130L23.1, PCYT1B, DCP2, TRIM71, CHST6, MIS18BP1, VRTN, ZFP42, BEND4, HMGB1, RP11-554D14.2, CHRNA5, TAFA4, CAMKV,
FUT9, TRIM24, ZIC2, ADCY2, UNC13A, SNRNP27, CHRNA10, MSH6, RBM25, LARP7, MTCYBP4, CRIPTO, HDAC2, NR6A1, AASS, MRPL42, UNC5D, TCERG1, MAD2L1, GPC2, SRP9, ZSCAN10, GRID2, CRIP3, SEPHS1,
BNIP3P9, KNOP1, ZNF826P, IGF2BP1, ZNF681, GNG4, CEBPZ, ZIC3, TET1, SCRN3, NAP1L1, NMRK2, PCDHB3, RFC4, ZDHHC22, IL17RD, MSANTD3-TMEFF1, PIM2, STK26, DKC1, KIF1A, HTR2C, PHC1, CENPV, GPBP1,
RAB11FIP4, DPPA4, CDCA7, STARD4, MTND2P9, ANKRD34B, PIWIL2, CRYGEP, COL9A1, RP5-1155K23.4, U2SURP, RPL39L, POLR3G, OR10AA1P, PTMA, PHF6, GTF2H2, NAP1L3, ZNF260, OTX2, HIP1, SYT6, FUBP1, MTARC1, L1TD1,
EPHA7, MED12L, RP11-382A20.3, CIMAP2, ARID4B, PHF21B, JPH3, PPP2R2A, MZT1, ABHD12B, BUB1B, CTD-2554C21.2, SYNE4, NASP, SNRPN, DNMT3B, RAD51AP1, HIC2, FREM2, LDHB, WDHD1, SP4, GPR160, C1GALT1, MRS2,
ZNF525, SCML2, DLGAP5, MSX2P1, TMEM132B, TRIM36, FGFR4, SPDL1, KIF5C, THAP9, BUB3, IRAK1BP1, CPSF6, KCNG3, DHTKD1, PIF1, SALL2, MTO1, KRT18P55, LINC02210, ZNF626, GINS1, ZNF121, TTC19, KLKB1,
PDZD4, ENY2, ZNF620, SYT4, SLC2A3, GPR27, OFCC1, CNMD, NKAIN1, TMX1, FANCD2, CENPVL1, RP11-141O19.1, VRK1, CFAP144P1, SKP2, SLC7A3, IGF2BP3, PHC1P1, SCLY, RNF138, SMARCA5, MOB4, TMEM178B, ZNF101,
CHEK1, RAB17, FZD3, PCNX4, NUP160, ZNF204P, NUCKS1, UTP6, PODXL, RAB39A, ANKRD18CP, JMJD1C, RP1-6P5.2, PPAT, N4BP2, CBX2, SYT1, ZNF195, PROM1, FANCD2OS, ORC2, KLHDC7A, LCK, SUMO2, ZNF85,
TMEM108, GLB1L3, ZNF649, CEP43, ACAT1, CHST4, SLC2A14, KLF2P4, ZNF766, C13orf42, MRE11, XRCC5, RCOR2, SCG3, YBX2, ADAMTS20, GULP1, MTND4P30, SMARCAD1, ZNF92, PPM1B, PTCD3, NDC1, USPL1, G3BP1

Transcription factor: MTF2 (metal response element binding transcription factor 2)
